FBXL19 (F-box and leucine rich repeat protein 19)
Homo sapiens, ChEA3 tissue library, retina

Content: genes co-expressed with the factor in samples of this tissue

Co-expressed genes (300):
POLG, PPP4C, CTB-50L17.10, NUTF2, TCF3, CAPN15, CCDC137, MAPK12, EDC4, PPP1R14B, LLGL1, SSBP4, THOC6, INO80E, ADAT3, CCDC78, ZDHHC8, CD151, SLC75A1, SPATC1L, FZR1, SENP3, DBNL, KCTD5, EME2,
TELO2, ZNF668, IRAK1, TAGLN2, SIRT6, DGKZ, DECR2, GNB2, LMNB2, CTXN1, ACTL10, CSK, MBOAT7, E2F4, MBD3, TEPSIN, CTU1, XPO6, TRIM28, CKLF-CMTM1, ARHGEF1, PTBP1, LZTS2, ADISSP, ABHD17A,
NCLN, CFL1, CFAP119, TEDC2, RAB35, AKT1, RPS2, NACC1, RPUSD1, YKT6, SYDE1, TOR4A, CHPF2, DDX39A, DAPK3, RFNG, LRRC45, TRMT1, HGS, MUS81, CENPB, ZNF646, RPS19, MPG, CTTN,
TNFRSF12A, DCAF15, ZNF598, PPM1F, MRM1, CSNK1G2, NIBAN2, KATNB1, CMTM1, CCM2, UBE2I, SLC2A4RG, CANT1, SPINDOC, SMPD4, CTU2, DNASE1L2, HDAC7, PLOD3, EIF5A, ARFGAP1, B4GALT2, TRABD, LIME1, AXIN1,
GIPC1, VPS9D1, PPP1R9B, IKBKG, ICAM3, GPC1, STRN4, RAVER1, ALYREF, PDF, INTS1, ELMO3, CCDC102A, REEP4, WIZ, BAX, TUBB6, ITPA, CCDC61, ZBTB42, TAX1BP3, ARPC1B, SETD1A, QSOX1, SUN2,
FAM89B, TRIP6, ERGIC1, SH3BP5L, NELFB, CARM1, NDUFAF8, FPGS, DVL1, SLC10A3, VASP, HMGA1, PVR, TEDC1, NAGS, SNRPB, RHBDF1, TRAF4, DDA1, EIF4A1, TMEM121, FLNA, CDKN2A, SLC52A2, MYDGF,
ZBTB45P1, UBE2S, RPS6KA4, SNRPA, ZNF837, PPAN, TMEM256-PLSCR3, U2AF2, ARHGAP23, AVEN, RP11-5A19.5, TK1, EVA1A, PRSS53, ARPC4, NUBP2, MGAT4B, PLIN3, LMF2, SAE1, PFAS, FLII, ARHGDIA, ZNF205, GFER,
TEN1, ULBP2, MRPL4, PYCR1, CHTF18, SH3GL1, HDAC10, LRRC8E, RP11-603B24.2, REXO2, DYNC2I2, PPP1CA, IFRD2, NDOR1, CTC-281F24.5, PLXNA1, GJD3, SH2B1, TAOK2, ILK, RAB43, CKAP4, GMEB2, PLEKHN1, RASSF7,
GALNT2, FHOD1, PDLIM7, TLN1, RIC8A, FADD, CDC37, PKD1P1, GGN, PPP2R3B, LMNA, FHL3, DGKQ, ZYX, DAZAP1, TRAF7, DBN1, STK11, MSN, CLCF1, TSSK6, MRPS34, RGS3, SHKBP1, ABHD16B,
PHRF1, MYBBP1A, GATA6, SCO2, RABL6, PNPLA2, PHF23, PIEZO1, HPS6, YDJC, GTPBP6, S100A16, KRT8, MAEA, FLOT1, TP53I13, CPNE7, STX10, MEX3D, TWF2, IRX3, WDR46, HROB, IKBKE, WBP1LP2,
DTYMK, UNC45A, AP1S1, TMEM259, TWIST1, BCL2L12, SAMD1, VAMP5, EHD1, FAHD1, C19orf48P, DDX54, PLCB3, ZDHHC7, BTBD6, REXO1, TNK2, TOMM40, RTEL1-TNFRSF6B, CBARP, DIAPH3, TFDP1, TXNDC5, EVA1B, TRADD,
POLDIP2, LRRC59, ARMC5, ITGB5, GANAB, S100A3, SPEG, XRCC3, KCNJ5-AS1, RALBP1, DND1P1, DNAAF5, AXL, RAB40C, GNAI2, LAMP1, MRPL12, EMP3, RTEL1, UBALD2, SEC13, PLEKHH3, CYFIP1, MTA1, PRC1
